Signature: Breast_Li06_60genes
Species: Homo sapiens
Database: GeneSigDB
Description: Table 2. Differentially expressed genes in MDA-MB-435HM and MDA-MB-435LM cell lines revealed by cDNA microarray analysis *Numbers indicate the ratio of Cy5/Cy3  i.e. the changes in expression  and are the average of two independent hybridisations.
Tissue: Breast
Study organism: Human
Platform: Custom cDNA Array
Source paper: PMID 16979889, Table21

Genes (57):
AC010441.1 AGGF1 ANKS1A ARIH1 ATP6V1B2 CA8 CD96 CHN1 CNPPD1 DEPP1 DNER DOLK EMP1 ENPP2 FABP7 FANCG FMNL2 FST FXYD3 FZD7 GAB1 GC HMGN1 HMGN5 IL13RA2
JPT1 LGALS8 LONRF1 LRP2BP MCUB MEF2C MGLL MLLT11 NOP56 PLAUR PRPS2 PRR13 PTN QPCT RNFT2 RPS6KA2 RPS7 RYBP SERPINA3 SERPINA5 SNAI2 SPOCK1 SRGN SYNJ2 TBXAS1
TMEM106C TSC22D1 VWA5A WWTR1 XRN1 ZNF197 ZNF415
